Organism: Homo sapiens
Source: GeneSigDB
Tissue: Lung
Study organism: Human
Platform: affy_U133A
Source paper: PMID 16289389, Table2b1

Genes (8):
- VAV3 (vav guanine nucleotide exchange factor 3)
- DUT (deoxyuridine triphosphatase)
- MYCBP2 (MYC binding protein 2)
- PTPRC (protein tyrosine phosphatase receptor type C)
- PAX5 (paired box 5)
- RPL27 (ribosomal protein L27)
- SRRM1 (serine and arginine repetitive matrix 1)
- HEATR6 (HEAT repeat containing 6)

Signature: Lung_Hoang05_09genes
Table 2b 9-gene signature associated with NSCLC lymph node metastasis: Relative underexpressed genes (in primary tumor) Numerical data indicate mean  relative expression ratios (tumor:metastases) expressed as fold change without units. Gene overexpression in the primary tumor cells specimen is represented by a positive fold change value. Gene underexpression in the primary tumor cells specimen is represented by a negative fold change value (negative sign indicates direction of fold change in primary tumor cells specimen). P values were calculated by paired t-test. PT = primary tumor  LN = lymph node metastases.
